GO term: sensory organ development
Species: Xenopus laevis
Database: Gene Ontology annotations
Description: The process whose specific outcome is the progression of sensory organs over time, from its formation to the mature structure.
Identifier: GO:0007423
Synonyms: sense organ development
Parent terms: is a animal organ development
Child terms with annotated genes: eye development (58); ear development (14); neuromast development (1); otic vesicle development (6); sensory organ morphogenesis (28)
Aspect: biological process
Evidence codes: IEA electronic annotation

Genes annotated directly (3):
- fat4.L (FAT atypical cadherin 4 L homeolog): acts upstream of or within, IEA
- fat4.S (FAT atypical cadherin 4 S homeolog): acts upstream of or within, IEA
- myo7a.L (myosin 7a L homeolog): acts upstream of or within, IEA

Further genes annotated to more specific terms (71):
pak2.L, wnt6.S, jag1.S, c-answer.L, ncbp2.L, mak.L, sox9.S, edil3.L, ran.L, nemp1.S, sobp.L, fgf9.S, crx.L, fzd5.S, crx.S, celsr2.L, dll1.L, lhx1.L, prox1.L, ctnnb1.S, phactr4.S, hes2.L, mcrs1.L, dll1.S, vsx1.L,
nemp1.L, pax6.S, neurod4.L, pax6.L, smarca5.S, atoh7.L, tet3.S, pwwp2a.S, hes4.L, agtpbp1.L, mab21l2.S, jag1.L, irx1.L, six6.L, kcnq1.L, mab21l1.S, foxn4.S, tdrd7.L, pi4kb.L, atoh7.S, ctnnb1.L, dcx.S, fzd4.S, atg4b.L, slc44a4.L,
six1.L, foxe3.L, fbxo45.L, hes4.S, pwwp2b.L, lrig3.S, mab21l2.L, stat3.L, tet3.L, ift122.L, dclk1.S, wls.L, phactr4.L, dcx.L, sox9.L, pwwp2b.S, sox6.S, nde1.S, mab21l1.L, unc45b.S, abi1.S
